Organism: Homo sapiens
Source: Probes & Drugs

Targets (6):
- ADRB3 (adrenoceptor beta 3): biochemical pActivity 9.01; cellular pActivity 9.03
- CACNA1C (calcium voltage-gated channel subunit alpha1 C): biochemical pActivity 5.09
- CYP2D6 (cytochrome P450 family 2 subfamily D member 6 (gene/pseudogene)): biochemical pActivity 5.66
- KCNH2 (potassium voltage-gated channel subfamily H member 2): biochemical pActivity 4.95
- SCN5A (sodium voltage-gated channel alpha subunit 5): biochemical pActivity 4.52; cellular pActivity 4.52
- SLC6A4 (solute carrier family 6 member 4): cellular pActivity 5.82

Compound: PD189696
